Gene group: MicroRNA MIR153 family (MIR153)
Species: Homo sapiens
Database: HGNC gene groups
Description: References: PMID:22733824.
Identifier: HGNC group 1759
Parent terms: subgroup of MicroRNAs (MIR)

Members (2):
- MIR153-1 (microRNA 153-1)
- MIR153-2 (microRNA 153-2)
